Organism: Mus musculus
Source: MSigDB 2026.2.Mm, GO biological process

Members (9):
- Tnfrsf14 (tumor necrosis factor receptor superfamily, member 14 (herpesvirus entry mediator))
- Rorc (RAR-related orphan receptor gamma)
- Aire (autoimmune regulator)
- Zbtb46 (zinc finger and BTB domain containing 46)
- Foxp3 (forkhead box P3)
- Btla (B and T lymphocyte associated)
- Prdm16 (PR domain containing 16)
- C3ar1 (complement component 3a receptor 1)
- Havcr2 (hepatitis A virus cellular receptor 2)

Set: GOBP_TOLERANCE_INDUCTION_DEPENDENT_UPON_IMMUNE_RESPONSE
tolerance induction dependent upon immune response
Exact source: GO:0002461
